negative regulation of mast cell activation
Homo sapiens, Gene Ontology annotations

Any process that stops, prevents, or reduces the frequency, rate, or extent of mast cell activation.

Identifier: GO:0033004
Parent terms: is a negative regulation of leukocyte activation; is a regulation of mast cell activation
Regulates: negatively regulates mast cell activation
Child terms with annotated genes: negative regulation of mast cell activation involved in immune response (4)
Aspect: biological process
Evidence codes: IDA direct assay; IEA electronic annotation; ISS sequence or structural similarity

Genes annotated directly (4):
- CD300LF (CD300 molecule like family member f): involved in, IDA PMID:24035150
- CD84 (CD84 molecule): involved in, IDA PMID:22068234
- CNR2 (cannabinoid receptor 2): involved in, IEA
- MILR1 (mast cell immunoglobulin like receptor 1): involved in, ISS

Further genes annotated to more specific terms (4):
CD300A, ENPP3, FER, PTPN6
